seam cell morphology variant WBPhenotype:0002176
Caenorhabditis elegans, WormEnrichr library Phenotypes WormBase 2018

Set type: genes associated with a phenotype

Genes (12):
- mdf-2 (HORMA domain-containing protein;Mitotic spindle assembly checkpoint protein MAD2A)
- mon-2 (Monensin-resistant homolog 2)
- nuaf-7 (Protein arginine methyltransferase NDUFAF7 homolog, mitochondrial)
- pad-1 (Protein pad-1)
- snx-1 (PX domain-containing protein)
- snx-3 (Sorting nexin-3)
- tat-5 (Phospholipid-transporting ATPase;putative phospholipid-transporting ATPase tat-5)
- tbc-3 (Rab-GAP TBC domain-containing protein)
- ulp-2 (Ubiquitin-like protease 2;Ubiquitin-like protease family profile domain-containing protein)
- vps-26 (Vacuolar protein sorting-associated protein 26)
- vps-29 (Vacuolar protein sorting-associated protein 29)
- vps-35 (Vacuolar protein sorting-associated protein 35)
